Aseptic Meningitis
Homo sapiens, DisGeNET, all sources

UMLS: C0025290
Class: Disease or Syndrome

Score 0.3 or more (2):
IL6 ALB

Score below 0.1, mostly text-mined (15):
CHN1, CSF2, LAMC2, NR4A3, APEX1, ACE, CXCL8, MOG, MRC1, TPI1, CHAF1B, CNOT8, CHAF1A, CNOT7, LRG1
